Organism: Canis lupus familiaris
Source: Gene Ontology annotations
Aspect: biological process
Evidence codes: IBA biological aspect of ancestor; IEA electronic annotation

Genes annotated directly (1):
- TMEM165 (transmembrane protein 165): involved in, IBA; IEA

GO term: Golgi calcium ion homeostasis
Any process involved in the maintenance of an internal steady state of calcium ions within the Golgi apparatus of a cell or between the Golgi and its surroundings.
Identifier: GO:0032468
Synonyms: calcium ion homeostasis in Golgi; Golgi calcium ion concentration regulation; regulation of calcium ion concentration in Golgi; regulation of Golgi calcium ion concentration
Parent terms: is a intracellular calcium ion homeostasis
